Organism: Caenorhabditis elegans
Source: Gene Ontology annotations
Aspect: biological process
Evidence codes: IDA direct assay; IMP mutant phenotype; ISS sequence or structural similarity

Genes annotated directly (4):
- R06F6.8 (Guanine nucleotide exchange factor subunit R06F6.8): involved in, ISS
- rrc-1 (GTPase-activating protein rrc-1): involved in, IDA PMID:17434147
- ccm-3 (Programmed cell death protein 10 homolog): involved in, IMP (occurs in excretory canal; has input cdc-42) PMID:25743393
- gck-1 (Germinal center kinase 1;non-specific serine/threonine protein kinase): involved in, IMP (occurs in excretory canal; has input cdc-42; causally upstream of Golgi organization) PMID:25743393

Further genes annotated to more specific terms (1):
- syd-1 (Rho GTPase-activating protein syd-1)

GO term: positive regulation of GTPase activity
Any process that activates or increases the activity of a GTPase.
Identifier: GO:0043547
Synonyms: up regulation of GTPase activity; up-regulation of GTPase activity; upregulation of GTPase activity
Parent terms: is a regulation of GTPase activity; is a positive regulation of hydrolase activity
Child terms with annotated genes: activation of GTPase activity (1)
